# GPX1

Organism: Homo sapiens
Source: miEAA, miRTarBase mature

microRNAs (15):
hsa-miR-505-5p, hsa-miR-4733-3p, hsa-miR-1911-3p, hsa-miR-1587, hsa-miR-4537, hsa-miR-4674, hsa-miR-3620-5p, hsa-miR-8060, hsa-miR-4670-3p, hsa-miR-92b-3p, hsa-miR-4437, hsa-miR-634, hsa-miR-4259, hsa-miR-3147, hsa-miR-1226-3p
